BRCA1-B complex
Schizosaccharomyces pombe, Gene Ontology annotations

A protein complex that contains the BRCA1-BARD1 heterodimer, BACH1 and TopBP1, and binds to DNA during S phase at DNA damage sites.

Identifier: GO:0070532
Parent terms: is a nuclear protein-containing complex
Aspect: cellular component
Evidence codes: IBA biological aspect of ancestor

Genes annotated directly (1):
- rad4 (BRCT domain protein Rad4): part of, IBA
